GO term: taurine transmembrane transport
Species: Sus scrofa
Database: Gene Ontology annotations
Description: The directed movement of taurine into, out of or within a cell, or between cells, by means of some agent such as a transporter or pore.
Identifier: GO:0015734
Parent terms: is a alkanesulfonate transmembrane transport; is a nitrogen compound transport
Aspect: biological process
Evidence codes: IBA biological aspect of ancestor; IEA electronic annotation

Genes annotated directly (4):
- LRRC8D (leucine rich repeat containing 8 VRAC subunit D): involved in, IEA
- SLC36A1 (solute carrier family 36 member 1): involved in, IEA
- SLC6A11 (solute carrier family 6 member 11): involved in, IEA
- SLC6A6 (solute carrier family 6 member 6): involved in, IBA; IEA
